Organism: Macaca mulatta
Source: Gene Ontology annotations
Aspect: biological process
Evidence codes: IBA biological aspect of ancestor; IEA electronic annotation

Genes annotated directly (1):
- FECH (ferrochelatase): involved in, IEA; IBA

Genes annotated directly: involved in, IEA (5):
COX10 FLVCR1 FXN UROS PGRMC1

Genes annotated directly: involved in, IBA; IEA (5):
- ABCB10 (ATP binding cassette subfamily B member 10)
- ALAD (aminolevulinate dehydratase)
- CPOX (coproporphyrinogen oxidase)
- HMBS (hydroxymethylbilane synthase)
- PPOX (protoporphyrinogen oxidase)

Genes annotated directly: involved in, IBA (6):
- ALAS1 (5'-aminolevulinate synthase 1)
- ALAS2 (5'-aminolevulinate synthase 2)
- ATP5IF1 (ATP synthase inhibitory factor subunit 1)
- LOC702608 (transmembrane protein 14B)
- TMEM14B (transmembrane protein 14B)
- UROD (uroporphyrinogen decarboxylase)

Further genes annotated to more specific terms (1):
COX15

GO term: heme biosynthetic process
The chemical reactions and pathways resulting in the formation of heme, any compound of iron complexed in a porphyrin (tetrapyrrole) ring, from less complex precursors.
Identifier: GO:0006783
Synonyms: haem biosynthesis; haem biosynthetic process; heme anabolism; heme biosynthesis; heme formation; heme synthesis
Parent terms: is a porphyrin-containing compound biosynthetic process; is a heme metabolic process; is a pigment biosynthetic process
Child terms with annotated genes: heme A biosynthetic process (9); heme B biosynthetic process (9)
